Organism: Homo sapiens
Source: miEAA, GO Annotations indirect mature

microRNAs (22):
hsa-let-7a-5p, hsa-miR-10a-5p, hsa-miR-124-3p, hsa-miR-1253, hsa-miR-182-5p, hsa-miR-1825, hsa-miR-192-5p, hsa-miR-218-5p, hsa-miR-3194-5p, hsa-miR-3620-3p, hsa-miR-3661, hsa-miR-3908, hsa-miR-4251, hsa-miR-4480, hsa-miR-4676-5p, hsa-miR-4786-3p, hsa-miR-500b-3p, hsa-miR-575, hsa-miR-615-3p, hsa-miR-631, hsa-miR-6770-5p, hsa-miR-6858-3p

microRNA set: positive regulation of potassium ion export across plasma membrane (GO:1903766)
